# 3'-5' RNA helicase activity

Organism: Saccharomyces cerevisiae S288C
Source: Gene Ontology annotations
Aspect: molecular function
Evidence codes: IBA biological aspect of ancestor; IDA direct assay; IMP mutant phenotype

Unwinding of an RNA helix in the 3' to 5' direction, driven by ATP hydrolysis.

Genes annotated directly (4):
- AIR2 (TRAMP complex RNA-binding subunit): contributes to, IDA PMID:22532666
- MTR4 (ATP-dependent RNA helicase MTR4): enables, IDA PMID:18000032; IMP PMID:18000032; IDA PMID:18096702
- PAP2 (non-canonical poly(A) polymerase PAP2): contributes to, IDA PMID:22532666
- PRP16 (DEAH-box RNA helicase PRP16): enables, IBA

Identifier: GO:0034458
Synonyms: 3' to 5' RNA helicase activity; ATP-dependent 3' to 5' RNA helicase activity; ATP-dependent 3'-5' RNA helicase activity
Parent terms: is a RNA helicase activity
